# EM2

Organism: Homo sapiens
Source: Harmonizome dataset CCLE Cell Line Gene Mutation Profiles
Set type: cell line
Association: gene-cell line associations by mutation of gene in cell line
Measurement: gene mutation by hybrid capture sequencing

disease: leukemia, chronic myeloid (Cell Line Ontology, CLO_0002922)

Genes (70):
ACACA, ACSL6, ACVR1, ADAM17, ADAM28, AKAP12, ALPK1, ALPK2, AURKC, BCR, BMP4, BRD2, CACNB2, CDK11B, CDKL3, CEP43, CHD8, CLTCL1, CTBP2, CUBN, CXCL12, DIP2C, DLC1, DTX1, EGF,
FLI1, GRIN2A, GUCY2C, HDAC2, HNRNPA2B1, ILK, ITPR2, JAK1, KLK7, MAML3, MAP3K14, MIEN1, MTOR, MTUS2, MYLK2, NCAM1, NEK3, NFIA, NLRP6, NPR1, NR1H2, NUP214, NUTM1, PCDH15, PDE4DIP,
PDGFRA, PIK3C2G, PKHD1, PLK1, PMS1, PRKDC, PXN, RAP1GDS1, RECQL4, RPS6KL1, STK25, STK31, SULF2, TLK1, TP53, TP63, TRPM6, TTN, VEGFC, ZAP70
